# protein repair

Organism: Schizosaccharomyces pombe
Source: Gene Ontology annotations
Aspect: biological process
Evidence codes: IC inferred by curator; IEA electronic annotation; ISM sequence model; ISS sequence or structural similarity

The process of restoring a protein to its original state after damage by such things as oxidation or spontaneous decomposition of residues.

Genes annotated directly (4):
- pcm2 (protein-L-isoaspartate O-methyltransferase Pcm2): involved in, IC
- SPOM_SPBP4H10.17C (carboxyl methyl esterase): involved in, IC
- mxr2 (peptide-methionine (R)-S-oxide reductase Mxr2): involved in, IEA; ISS
- mxr1 (peptide methionine sulfoxide reductase): involved in, ISM

Identifier: GO:0030091
Parent terms: is a protein metabolic process
